GAD Gene-Disease Associations
Organism: Homo sapiens
Source: Harmonizome
Gene-disease associations curated from genetic association studies

fever; hemolysis; inflammation: IL1B, IL1RN
  disease cluster belonging to disease group unknown (Genetic Association Database)
hypertension; left ventricular hypertrophy: ACE, AGT, AGTR1, AGTR2, CYP11B2
  disease cluster belonging to disease group cardiovascular (Genetic Association Database)
adenoma; pituitary neoplasms: AIP, CYP2D6, DRD2, GSTM1, GSTT1
  disease cluster belonging to disease group cancer (Genetic Association Database)
alcohol withdrawal seizures; alcoholism: MTHFR
  disease cluster belonging to disease group chemdependency (Genetic Association Database)
changed midbrain volumes: DRD2
  disease cluster belonging to disease group normalvariation (Genetic Association Database)
cardiovascular diseases; diabetes mellitus; genetic predisposition to disease; hypertension: IL6
  disease cluster belonging to disease group cardiovascular (Genetic Association Database)
coronary disease; coronary heart disease; fam hyperbetalipoproteinaemia; hypercholesterolemia; hyperlipoproteinemia type ii: LDLR
  disease cluster belonging to disease group cardiovascular (Genetic Association Database)
type i diabetes: INS
  disease cluster belonging to disease group immune (Genetic Association Database)
body mass; cholesterol, ldl; cholesterol, total; insulin; apob: MTTP
  disease cluster belonging to disease group metabolic (Genetic Association Database)
coronary disease; coronary heart disease; fatigue; inflammation; occupational diseases: TNF
  disease cluster belonging to disease group cardiovascular (Genetic Association Database)
anemia; malaria; malaria, falciparum; parasitemia: IL10
  disease cluster belonging to disease group hematological (Genetic Association Database)
brain ischemia; myocardial infarction: F13A1, F13B
  disease cluster belonging to disease group cardiovascular (Genetic Association Database)
diabetes mellitus type ii; diabetes mellitus, type 2; diabetic nephropathies; diabetic nephropathy; diabetic neuropathies; disease susceptibility: ACE, AGT, AGTR1
  disease cluster belonging to disease group metabolic (Genetic Association Database)
lung cancer; colorectal cancer; esophageal cancer; stomach cancer: EGFR
  disease cluster belonging to disease group cancer (Genetic Association Database)
diabetes mellitus, type 2; diabetic angiopathies; long qt syndrome; myocardial infarction: NOS1AP
  disease cluster belonging to disease group metabolic (Genetic Association Database)
diabetes, type 2; alveolitis, extrinsic allergic: HLA-A, HLA-B, HLA-DQB1, HLA-DRB1
  disease cluster belonging to disease group metabolic (Genetic Association Database)
salivary buffer capacity, dental plaque ph, and caries index: CA6
  disease cluster belonging to disease group other (Genetic Association Database)
diabetes mellitus, insulin-dependent; diabetes mellitus, type 1; inflammation: CCL2, HLA-DRB1
  disease cluster belonging to disease group immune (Genetic Association Database)
protein c deficiency; protein s deficiency; venous thrombosis: F2, F5
  disease cluster belonging to disease group unknown (Genetic Association Database)
hypothyroidism; pof - premature ovarian failure; primary ovarian insufficiency: TG
  disease cluster belonging to disease group unknown (Genetic Association Database)
primary sclerosing cholangitis: HLA-B, MMP3, TNF
paraoxonase1 activity: PON1
  disease cluster belonging to disease group normalvariation (Genetic Association Database)
intracranial thrombosis; venous thrombosis: F12, F2, F5, MTHFR, PROZ
  disease cluster belonging to disease group cardiovascular (Genetic Association Database)
antipsychotic-induced adverse reactions: HTR2A, HTR2C, SLC6A4, TPH2
  disease cluster belonging to disease group psych (Genetic Association Database)
asthma. rhinitis: IL4
  disease cluster belonging to disease group immune (Genetic Association Database)
adenoma; colonic polyps; colorectal neoplasms; hyperplasia: GH1, IGF1, IGF1R, IGFBP3
  disease cluster belonging to disease group cancer (Genetic Association Database)
alpha thalassemia; alpha-thalassemia; anemia; malaria, cerebral; malaria, falciparum: HBB
  disease cluster belonging to disease group unknown (Genetic Association Database)
homocystinuria; vitamin b 12 deficiency: MMACHC
  disease cluster belonging to disease group unknown (Genetic Association Database)
carcinoma, squamous cell; skin neoplasms; squamous cell carcinoma: MTHFR, SEM1, TP53
  disease cluster belonging to disease group cancer (Genetic Association Database)
candidiasis; opportunistic infections: CLEC7A
  disease cluster belonging to disease group infection (Genetic Association Database)
